# Candidiasis

Organism: Homo sapiens
Source: DisGeNET, all sources
Class: Disease or Syndrome

Score 0.3 or more (1):
- AIRE (autoimmune regulator)

Score 0.1 to 0.3 (1):
IL17A

Score below 0.1, mostly text-mined (93):
- DEFB4A (defensin beta 4A)
- CARD9 (caspase recruitment domain family member 9)
- IL1B (interleukin 1 beta)
- STAT1 (signal transducer and activator of transcription 1)
- DEFB4B (defensin beta 4B)
- IL22 (interleukin 22)
- CSF2 (colony stimulating factor 2)
- IL10 (interleukin 10)
- PSAP (prosaposin)
- S100A1 (S100 calcium binding protein A1)
- S100B (S100 calcium binding protein B)
- SLC5A2 (solute carrier family 5 member 2)
- TNF (tumor necrosis factor)
- IL17RA (interleukin 17 receptor A)
- IL23A (interleukin 23 subunit alpha)
- NUDT11 (nudix hydrolase 11)
- DEFB103B (defensin beta 103B)
- CLEC7A (C-type lectin domain containing 7A)
- DEFB103A (defensin beta 103A)
- NAT1 (N-acetyltransferase 1)
- NAT2 (N-acetyltransferase 2)
- ADAM10 (ADAM metallopeptidase domain 10)
- ADM (adrenomedullin)
- ALB (albumin)
- ALS3 (amyotrophic lateral sclerosis 3 (autosomal dominant))
- ANPEP (alanyl aminopeptidase, membrane)
- APCS (amyloid P component, serum)
- BCR (BCR activator of RhoGEF and GTPase)
- CEACAM1 (CEA cell adhesion molecule 1)
- CDR1 (cerebellar degeneration related 1)
- CDR2 (cerebellar degeneration related protein 2)
- CHEK1 (checkpoint kinase 1)
- ERCC8 (ERCC excision repair 8, CSA ubiquitin ligase complex subunit)
- CSF3 (colony stimulating factor 3)
- CSH1 (chorionic somatomammotropin hormone 1)
- CSH2 (chorionic somatomammotropin hormone 2)
- CX3CR1 (C-X3-C motif chemokine receptor 1)
- CYP51A1 (cytochrome P450 family 51 subfamily A member 1)
- DECR1 (2,4-dienoyl-CoA reductase 1)
- DEFB1 (defensin beta 1)
- EGF (epidermal growth factor)
- EGFR (epidermal growth factor receptor)
- ELK3 (ETS transcription factor ELK3)
- ELK4 (ETS transcription factor ELK4)
- FUT2 (fucosyltransferase 2 (H blood group))
- HSPA4 (heat shock protein family A (Hsp70) member 4)
- HSPA8 (heat shock protein family A (Hsp70) member 8)
- HSPA9 (heat shock protein family A (Hsp70) member 9)
- IGHG3 (immunoglobulin heavy constant gamma 3 (G3m marker))
- IL4 (interleukin 4)
- IL10RB (interleukin 10 receptor subunit beta)
- IL12RB1 (interleukin 12 receptor subunit beta 1)
- IL15 (interleukin 15)
- INPP5D (inositol polyphosphate-5-phosphatase D)
- LGALS3 (galectin 3)
- SH2D1A (SH2 domain containing 1A)
- MBL2 (mannose binding lectin 2)
- MPO (myeloperoxidase)
- MT-CYB (mitochondrially encoded cytochrome b)
- MYD88 (MYD88 innate immune signal transduction adaptor)
- PLCG2 (phospholipase C gamma 2)
- PRB3 (proline rich protein BstNI subfamily 3)
- SRGN (serglycin)
- PTPRH (protein tyrosine phosphatase receptor type H)
- RASGRF1 (Ras protein specific guanine nucleotide releasing factor 1)
- RFX2 (regulatory factor X2)
- RORC (RAR related orphan receptor C)
- CCL2 (C-C motif chemokine ligand 2)
- SLPI (secretory leukocyte peptidase inhibitor)
- STAT3 (signal transducer and activator of transcription 3)
- SYK (spleen associated tyrosine kinase)
- ADAM17 (ADAM metallopeptidase domain 17)
- TGFA (transforming growth factor alpha)
- TLR1 (toll like receptor 1)
- TRAF3 (TNF receptor associated factor 3)
- LAT2 (linker for activation of T cells family member 2)
- NR4A3 (nuclear receptor subfamily 4 group A member 3)
- IRS4 (insulin receptor substrate 4)
- PPIG (peptidylprolyl isomerase G)
- SETD1A (SET domain containing 1A, histone lysine methyltransferase)
- CAP1 (cyclase associated actin cytoskeleton regulatory protein 1)
- YME1L1 (YME1 like 1 ATPase)
- SIRT3 (sirtuin 3)
- TOR1AIP1 (torsin 1A interacting protein 1)
- DDX43 (DEAD-box helicase 43)
- CCL28 (C-C motif chemokine ligand 28)
- LRRC7 (leucine rich repeat containing 7)
- NOD2 (nucleotide binding oligomerization domain containing 2)
- LRRCC1 (leucine rich repeat and coiled-coil centrosomal protein 1)
- IL17F (interleukin 17F)
- SCLT1 (sodium channel and clathrin linker 1)
- PLB1 (phospholipase B1)
- RNA18SN5 (RNA, 18S ribosomal N5)

UMLS: C0006840
